Organism: Homo sapiens
Source: miEAA, miRTarBase mature

microRNAs (2):
hsa-miR-515-5p, hsa-miR-519e-5p

microRNA set: NKX2-4
